GO Biological Process Annotations 2023
Organism: Homo sapiens
Source: Harmonizome
curated annotations of genes with biological processes

atrial cardiac muscle cell development: NKX2-5, NKX2-6
  The process whose specific outcome is the progression of an atrial cardiac muscle cell over time, from its formation to the mature state. Cardiac muscle cells are striated muscle cells that are responsible for heart contraction. The atrium is the part of the heart that receives blood into the organ. (Gene Ontology, GO_0055014)
neutrophil clearance: ANXA1, HMGB1, XKR8
  The selective elimination of senescent neutrophils from the body by autoregulatory mechanisms. (Gene Ontology, GO_0097350)
regulation of shelterin complex assembly: TERF1, ZNF827
protein sialylation: ST3GAL1, ST3GAL2, ST3GAL4, ST6GALNAC2, ST8SIA3
cobalt ion transport: SLC30A5, SLC39A8, SLC41A2
  The directed movement of cobalt (Co) ions into, out of or within a cell, or between cells, by means of some agent such as a transporter or pore. (Gene Ontology, GO_0006824)
negative regulation of cholesterol biosynthetic process: APOE, ERLIN1, ERLIN2, SH2D2A, SOD1
  Any process that stops, prevents, or reduces the frequency, rate or extent of the chemical reactions and pathways resulting in the formation of cholesterol. (Gene Ontology, GO_0045541)
mitochondrial translational termination: GFM2, MRPL58, MTRF1, MTRF1L
  The process resulting in the release of a polypeptide chain from the ribosome in a mitochondrion, usually in response to a termination codon (note that mitochondria use variants of the universal genetic code that differ between different taxa). (Gene Ontology, GO_0070126)
positive regulation of DNA primase activity: GINS1, GINS2, GINS3, GINS4, PRIM2
non-canonical inflammasome complex assembly: CASP4, GBP1
glycerol ether biosynthetic process: AGPS, DHRS7B, FAR1, GNPAT, PEX7, PEDS1
  The chemical reactions and pathways resulting in the formation of glycerol ethers, any anhydride formed between two organic hydroxy compounds, one of which is glycerol. (Gene Ontology, GO_0046504)
formin-nucleated actin cable assembly: FMN2, SPIRE1, SPIRE2
  The aggregation, arrangement and bonding together of a set of components to form a formin-nucleated actin cable. A formin-nucleated actin cable is an actin filament bundle that consists of short filaments organized into bundles of uniform polarity, and is nucleated by formins. (Gene Ontology, GO_0070649)
protein localization to postsynaptic membrane: ZDHHC2
fatty acid omega-oxidation: ADH4, ADH5, ADH7, CYP4F2, CYP4V2
  A fatty acid oxidation process in which the methyl group at the end of the fatty acid molecule (the omega carbon) is first oxidized to a hydroxyl group, then to an oxo group, and finally to a carboxyl group. The long chain dicarboxylates derived from omega-oxidation then enter the beta-oxidation pathway for further degradation. (Gene Ontology, GO_0010430)
regulation of short-term synaptic potentiation: PRRT2
DNA rewinding: ZRANB3
  The process in which interchain hydrogen bonds between two single-stranded DNA (ssDNA) are reformed to regenerate double-stranded DNA (dsDNA). ssDNA is often bound and stabilized by proteins such as replication protein A (RPA) to form ssDNA bubbles. The bubbles can be rewound by ATP-dependent motors to reform base pairs between strands and thus dsDNA. (Gene Ontology, GO_0036292)
SREBP-SCAP complex retention in endoplasmic reticulum: INSIG1, INSIG2
histone H3-R26 methylation: PRDM14
  The modification of histone H3 by addition of a methyl group to arginine at position 26 of the histone. (Gene Ontology, GO_0034972)
cellular response to salt stress: AKR1B1, AQP1, CAPN3, SLC12A6, ZFP36L1
  Any process that results in a change in state or activity of a cell (in terms of movement, secretion, enzyme production, gene expression, etc.) as a result of a stimulus indicating an increase or decrease in the concentration of salt (particularly but not exclusively sodium and chloride ions) in the environment. (Gene Ontology, GO_0071472)
cysteine transmembrane transport: MFSD12
  The directed movement of cysteine across a membrane. (Gene Ontology, GO_1903712)
regulation of lipid transporter activity: ADIPOQ, PPARG
smooth muscle cell-matrix adhesion: DDR1, VTN
  The binding of a smooth muscle cell to the extracellular matrix via adhesion molecules. (Gene Ontology, GO_0061302)
Mo-molybdopterin cofactor biosynthetic process: GPHN, MOCS1, MOCS2, MOCS3
  The chemical reactions and pathways resulting in the formation of the Mo-molybdopterin cofactor, essential for the catalytic activity of some enzymes. The cofactor consists of a mononuclear molybdenum (Mo) ion coordinated by one or two molybdopterin ligands. (Gene Ontology, GO_0006777)
renal phosphate ion absorption: NHERF1
  A renal system process in which phosphate ions are taken up from the collecting ducts and proximal and distal loops of the nephron. In non-mammalian species, absorption may occur in related structures. (Gene Ontology, GO_0097291)
negative regulation of mitotic centrosome separation: KIF25
propionyl-CoA metabolic process: ACAT1, NUDT19, NUDT7, NUDT8
short-chain fatty acid catabolic process: ACADS, MCEE, PCCA, PCCB, PCK1, PCK2
  The chemical reactions and pathways resulting in the breakdown of fatty acids with a chain length of less than C6. (Gene Ontology, GO_0019626)
regulation of pyruvate kinase activity: JMJD8
uroporphyrinogen III biosynthetic process: SUCLA2, UROS
  The chemical reactions and pathways resulting in the formation of uroporphyrinogen III. (Gene Ontology, GO_0006780)
lipoprotein localization to membrane: ZDHHC3
positive regulation of dendritic cell differentiation: AGER, HMGB1, LGALS1, LGALS3, LGALS9
  Any process that activates or increases the frequency, rate or extent of dendritic cell differentiation. (Gene Ontology, GO_2001200)
